Organism: Sus scrofa
Source: Gene Ontology annotations
Aspect: biological process
Evidence codes: IBA biological aspect of ancestor; IEA electronic annotation

Genes annotated directly (1):
- CLIC3: involved in, IBA; IEA

Genes annotated directly: involved in, IEA (33):
CFTR CLCA1 CLCA2 CLCA4 CLCN3 CLCN4 CLCN5 CLCN7 CLNS1A GABRA1 GABRA2 GABRA3 GABRA4 GABRA5 GABRA6 GABRE GABRG1 GABRG2 GABRG3 GLRA1 GLRA2 GLRA3 GLRB LOC100512780 P2RX5
SLC26A6 SLC26A7 SLC26A8 SLC26A9 SLC4A1 SLC5A8 SLC6A14 TTYH3

Genes annotated directly: involved in, IBA (6):
- CLIC4
- SLC12A1 (solute carrier family 12 member 1)
- SLC12A2 (solute carrier family 12 member 2)
- SLC12A3 (solute carrier family 12 member 3)
- SLC12A5 (solute carrier family 12 member 5)
- SLC12A7 (solute carrier family 12 member 7)

Genes annotated directly: involved in, IEA; IBA (5):
- BSND (barttin CLCNK type accessory subunit beta)
- CLCN1
- CLCN2
- CLCN6
- CLCNK

Further genes annotated to more specific terms (53):
SLC4A8 KCNK1 SLC6A2 BEST1 LOC106505329 GABRR1 SLC26A2 ANO5 VWF LOC110255845 GABRR2 LOC100518860 OSTM1 SLC12A9 SLC26A1 GABRB1 SLC4A2 CLIC2 SLC1A3 CLCC1 ANO8 SLC26A3 GABRR3 TTYH2 ANO10
TMC4 BEST2 SLC26A10 SLC4A3 BEST3 SLC26A5 TTYH1 LRRC8A UCP2 SLC26A4 SLC1A4 LOC100152536 GABRP OCA2 GABRB2 SLC12A8 GABRB3 BEST4 GABRQ SLC12A6 P2RY4 SLC1A1 CLIC6 SLC4A9 LOC100525376
LOC102167784 SLC12A4 SLC26A11

GO term: chloride transport
The directed movement of chloride into, out of or within a cell, or between cells, by means of some agent such as a transporter or pore.
Identifier: GO:0006821
Parent terms: is a monoatomic anion transport; is a inorganic anion transport
Child terms with annotated genes: transepithelial chloride transport (6); chloride transmembrane transport (91)
